GO term: maturation of SSU-rRNA
Species: Candida dubliniensis CD36
Database: Gene Ontology annotations
Description: Any process involved in the maturation of a precursor Small SubUnit (SSU) ribosomal RNA (rRNA) molecule into a mature SSU-rRNA molecule.
Identifier: GO:0030490
Synonyms: SSU-rRNA maturation
Parent terms: is a rRNA processing; part of ribosomal small subunit biogenesis
Child terms with annotated genes: maturation of SSU-rRNA from tricistronic rRNA transcript (SSU-rRNA, 5.8S rRNA, LSU-rRNA) (3); rRNA acetylation involved in maturation of SSU-rRNA (1)
Aspect: biological process
Evidence codes: IEA electronic annotation

Genes annotated directly (1):
- RPS28B (40S ribosomal protein eS28): acts upstream of or within, IEA

Further genes annotated to more specific terms (4):
CD36_82830, CD36_28330, RPP1, CD36_29570
